Ehlers-Danlos syndrome periodontal type 2
Rattus norvegicus, Rat Genome Database disease ontology annotations

An Ehlers-Danlos syndrome that has material basis in heterozygous mutation in the C1S gene on chromosome 12p13.

Identifier: DOID:0080987
Synonyms: EDSPD2
Parent terms: is a autosomal dominant disease; is a Ehlers-Danlos syndrome; is a periodontitis
Evidence codes: ISO sequence orthology

Genes annotated directly (2):
- C1r (complement C1r): ISO from ClinVar PMID:25741868
- C1s (complement C1s): ISO from OMIM; ISO from ClinVar PMID:25741868
